# cellular response to UV-A

Organism: Bos taurus
Source: Gene Ontology annotations
Aspect: biological process
Evidence codes: IEA electronic annotation; ISS sequence or structural similarity

Any process that results in a change in state or activity of a cell (in terms of movement, secretion, enzyme production, gene expression, etc.) as a result of a UV-A radiation stimulus. UV-A radiation (UV-A light) spans the wavelengths 315 to 400 nm.

Genes annotated directly (5):
- MMP1 (matrix metallopeptidase 1): involved in, ISS
- MMP2 (matrix metallopeptidase 2): involved in, IEA; ISS
- MME (membrane metalloendopeptidase): involved in, ISS; IEA
- PPID (peptidylprolyl isomerase D): involved in, ISS; IEA
- TIMP1 (TIMP metallopeptidase inhibitor 1): involved in, IEA; ISS

Genes annotated directly: involved in, IEA (4):
MMP3 MMP9 OPN1SW OPN5

Identifier: GO:0071492
Synonyms: cellular response to UV-A light stimulus; cellular response to UV-A radiation stimulus; cellular response to UVA light stimulus; cellular response to UVA radiation stimulus
Parent terms: is a cellular response to UV; is a response to UV-A
